Pfkfb4
Mus musculus, miEAA, NPInter mature

microRNAs (8):
- mmu-miR-1969
- mmu-miR-1894-3p
- mmu-miR-1839-3p
- mmu-miR-1961
- mmu-miR-98-5p
- mmu-miR-298-5p
- mmu-miR-1970
- mmu-miR-1951
